Organism: Homo sapiens
Source: Harmonizome dataset DisGeNET Gene-Disease Associations
Set type: disease
Association: gene-disease associations curated from genetic association studies
Measurement: genetic association by data aggregation from genome-wide association and other genetic association studies

Genes (63):
- SFPQ (splicing factor proline and glutamine rich)
- TP53 (tumor protein p53)
- CCL4 (C-C motif chemokine ligand 4)
- TAF1D (TATA-box binding protein associated factor, RNA polymerase I subunit D)
- IL1A (interleukin 1 alpha)
- ID2 (inhibitor of DNA binding 2)
- ZNF267 (zinc finger protein 267)
- CRP (C-reactive protein)
- SOD2 (superoxide dismutase 2)
- CD44 (CD44 molecule (IN blood group))
- KRT10 (keratin 10)
- KCNJ2 (potassium inwardly rectifying channel subfamily J member 2)
- CXCL2 (C-X-C motif chemokine ligand 2)
- RFX3 (regulatory factor X3)
- PDE4B (phosphodiesterase 4B)
- AQP9 (aquaporin 9)
- PTX3 (pentraxin 3)
- TRAPPC10 (trafficking protein particle complex subunit 10)
- TNIK (TRAF2 and NCK interacting kinase)
- INPP5A (inositol polyphosphate-5-phosphatase A)
- ERCC4 (ERCC excision repair 4, endonuclease catalytic subunit)
- ZFAND6 (zinc finger AN1-type containing 6)
- CD83 (CD83 molecule)
- PFKFB3 (6-phosphofructo-2-kinase/fructose-2,6-biphosphatase 3)
- IL1RN (interleukin 1 receptor antagonist)
- ZNF331 (zinc finger protein 331)
- ALAD (aminolevulinate dehydratase)
- PNP (purine nucleoside phosphorylase)
- NR4A2 (nuclear receptor subfamily 4 group A member 2)
- MTHFR (methylenetetrahydrofolate reductase)
- ERCC1 (ERCC excision repair 1, endonuclease non-catalytic subunit)
- TNFAIP6 (TNF alpha induced protein 6)
- AS3MT (arsenite methyltransferase)
- SOX18 (SRY-box transcription factor 18)
- USP13 (ubiquitin specific peptidase 13)
- UBE2E1 (ubiquitin conjugating enzyme E2 E1)
- CCL20 (C-C motif chemokine ligand 20)
- RUFY3 (RUN and FYVE domain containing 3)
- AKAP9 (A-kinase anchoring protein 9)
- NDUFB8 (NADH:ubiquinone oxidoreductase subunit B8)
- SRP68 (signal recognition particle 68)
- PIAS1 (protein inhibitor of activated STAT 1)
- RGS1 (regulator of G protein signaling 1)
- GADD45B (growth arrest and DNA damage inducible beta)
- USO1 (USO1 vesicle transport factor)
- ATXN7 (ataxin 7)
- HSPA1B (heat shock protein family A (Hsp70) member 1B)
- MINPP1 (multiple inositol-polyphosphate phosphatase 1)
- SKIL (SKI like proto-oncogene)
- TRA2A (transformer 2 alpha homolog)
- GOLGA4 (golgin A4)
- PELI1 (pellino E3 ubiquitin protein ligase 1)
- IER3 (immediate early response 3)
- MT1A (metallothionein 1A)
- CXCL3 (C-X-C motif chemokine ligand 3)
- CCL3L3 (C-C motif chemokine ligand 3 like 3)
- GSR (glutathione-disulfide reductase)
- N4BP2L2 (NEDD4 binding protein 2 like 2)
- ERCC3 (ERCC excision repair 3, TFIIH core complex helicase subunit)
- TNF (tumor necrosis factor)
- IL1B (interleukin 1 beta)
- CCRL2 (C-C motif chemokine receptor like 2)
- SSBP1 (single stranded DNA binding protein 1)

Gene list: Arsenic Poisoning
Link: https://www.disgenet.org/browser/0/1/0/C0311375
